Gene list: Sarcoidosis
Species: Homo sapiens
Database: Enrichr library GeDiPNet 2023
Set type: genes associated with a disease
Resource: http://gedipnet.bicnirrh.res.in/

Genes (47):
- BTNL2 (butyrophilin like 2)
- NOD2 (nucleotide binding oligomerization domain containing 2)
- LINC01149 (long independently transcribed non-coding RNA 1149)
- ATF6B (activating transcription factor 6 beta)
- VARS1 (valyl-tRNA synthetase 1)
- MTCO3P1 (MT-CO3 pseudogene 1)
- OR5V1 (olfactory receptor family 5 subfamily V member 1)
- C1orf141 (chromosome 1 open reading frame 141)
- IL18 (interleukin 18)
- C6orf15 (chromosome 6 open reading frame 15)
- HLA-DQB1 (major histocompatibility complex, class II, DQ beta 1)
- SLC11A1 (solute carrier family 11 member 1)
- ATP8A2 (ATPase phospholipid transporting 8A2)
- ZSCAN12P1 (zinc finger and SCAN domain containing 12 pseudogene 1)
- MANBA (mannosidase beta)
- ANXA11 (annexin A11)
- HLA-DQA2 (major histocompatibility complex, class II, DQ alpha 2)
- HLA-V (major histocompatibility complex, class I, V (pseudogene))
- OR12D3 (olfactory receptor family 12 subfamily D member 3)
- TSBP1 (testis expressed basic protein 1)
- NOTCH4 (notch receptor 4)
- CYP21A2 (cytochrome P450 family 21 subfamily A member 2)
- GTF2H4 (general transcription factor IIH subunit 4)
- ZSCAN16-AS1 (ZSCAN16 antisense RNA 1)
- ZSCAN12 (zinc finger and SCAN domain containing 12)
- WHR1 (winged helix repair factor 1)
- HLA-DRB9 (major histocompatibility complex, class II, DR beta 9 (pseudogene))
- HLA-DMB (major histocompatibility complex, class II, DM beta)
- TSBP1-AS1 (TSBP1 and BTNL2 antisense RNA 1)
- SOD2 (superoxide dismutase 2)
- HLA-DOB (major histocompatibility complex, class II, DO beta)
- FAM117B (family with sequence similarity 117 member B)
- ATXN2 (ataxin 2)
- SLC44A4 (solute carrier family 44 member 4)
- HLA-DRA (major histocompatibility complex, class II, DR alpha)
- SP140 (SP140 nuclear body protein)
- HLA-C (major histocompatibility complex, class I, C)
- HLA-DRB1 (major histocompatibility complex, class II, DR beta 1)
- LINC02571 (long independently transcribed non-coding RNA 2571)
- HLA-B (major histocompatibility complex, class I, B)
- TYK2 (tyrosine kinase 2)
- HLA-DQA1 (major histocompatibility complex, class II, DQ alpha 1)
- HLA-DPB1 (major histocompatibility complex, class II, DP beta 1)
- TGFB1 (transforming growth factor beta 1)
- APOM (apolipoprotein M)
- USP8P1 (USP8 pseudogene 1)
- CDH4 (cadherin 4)
